Organism: Sus scrofa
Source: Gene Ontology annotations
Aspect: molecular function
Evidence codes: IBA biological aspect of ancestor; IEA electronic annotation

Genes annotated directly (3):
- KCTD12 (potassium channel tetramerization domain containing 12): enables, IBA
- KCTD16 (potassium channel tetramerization domain containing 16): enables, IBA
- KCTD8 (potassium channel tetramerization domain containing 8): enables, IBA

Genes annotated directly: enables, IEA (4):
ADRB1, GABBR1, GABRB1, GRM1

Further genes annotated to more specific terms (6):
CHRM1, CHRM3, CHRM4, GPR158, CHRM2, CHRM5

GO term: G protein-coupled neurotransmitter receptor activity
Combining with a neurotransmitter and transmitting the signal across the membrane by activating an associated G-protein; promotes the exchange of GDP for GTP on the alpha subunit of a heterotrimeric G-protein complex.
Identifier: GO:0099528
Synonyms: G-protein coupled neurotransmitter receptor activity
Parent terms: is a G protein-coupled receptor activity; is a neurotransmitter receptor activity
Child terms with annotated genes: G protein-coupled acetylcholine receptor activity (5); G protein-coupled glycine receptor activity (1)
